Relations of Homo sapiens CMYA5 in curated interaction databases, through Pathway Commons

CMYA5 interacts with ACACA (IntAct) [PMID 19343720]; ANLN (BioGRID) [PMID 31586073]; ARHGAP24 (BioGRID) [PMID 36168627]; ARHGAP29 (IntAct) [PMID 19343720]; AURKB (BioGRID) [PMID 31586073]; BIRC3 (BioGRID) [PMID 30948266]; BZW1 (IntAct/BioGRID) [PMID 17353931]; CACNA1C (IntAct) [PMID 19343720]; CAPN3 (IntAct/BioGRID) [PMID 23414517]; CHCHD2 (IntAct) [PMID 19343720]; CIT (BioGRID) [PMID 31586073]; CLIP4 (IntAct/BioGRID) [PMID 23414517]; DDX39A (BioGRID) [PMID 32393512]; DIAPH3 (IntAct) [PMID 19343720]; DTNBP1 (HPRD) [PMID 14688250]; DYNC1H1 (IntAct) [PMID 19343720]; DYSF (IntAct/BioGRID) [PMID 23414517]; ECT2 (BioGRID) [PMID 31586073]; EEF1G (IntAct) [PMID 19343720]; ELL3 (IntAct) [PMID 19343720]; EPRS1 (BioGRID) [PMID 22863883]; FOXK1 (BioGRID) [PMID 22863883]; H1-1 (IntAct/BioGRID) [PMID 30021884]; H2AC21 (IntAct) [PMID 19343720]; H2BC10 (IntAct) [PMID 19343720].
CMYA5 interacts with H2BC4 (IntAct) [PMID 19343720]; H2BC6 (IntAct) [PMID 19343720]; H2BC7 (IntAct) [PMID 19343720]; H2BC8 (IntAct) [PMID 19343720]; HDAC2 (IntAct) [PMID 19343720]; HSPA1L (IntAct) [PMID 19343720]; HSPA5 (IntAct) [PMID 19343720]; HSPB2 (IntAct/BioGRID) [PMID 26465331]; HSPD1 (IntAct) [PMID 19343720]; IL6ST (IntAct/BioGRID) [PMID 23414517]; KIF14 (BioGRID) [PMID 31586073]; KPNA2 (IntAct) [PMID 19343720]; KPNA3 (IntAct) [PMID 19343720]; LAMA3 (IntAct) [PMID 19343720]; MCF2L2 (IntAct) [PMID 19343720]; MCM2 (BioGRID) [PMID 25963833]; MYBPC2 (IntAct/BioGRID) [PMID 23414517]; NAT10 (IntAct) [PMID 19343720]; OCRL (IntAct) [PMID 25107275]; OPTN (IntAct/BioGRID) [PMID 23414517]; PKNOX1 (IntAct) [PMID 35914814]; PPME1 (BioGRID) [PMID 26499835]; PSMC4 (IntAct/BioGRID) [PMID 17353931]; PSMD14 (BioGRID) [PMID 30745168]; SIRT1 (IntAct/BioGRID) [PMID 19343720].
CMYA5 interacts with SIRT3 (IntAct/BioGRID) [PMID 19343720]; SNAPIN (IntAct/BioGRID) [PMID 23414517]; SYNCRIP (IntAct) [PMID 19343720]; USP9Y (IntAct) [PMID 19343720]; VIRMA (BioGRID) [PMID 29507755]; VRK3 (BioGRID) [PMID 28927264]; WRN (IntAct) [PMID 19343720]; YBX1 (IntAct) [PMID 19343720]; ZFP36L2 (BioGRID) [PMID 29449217]; ZRANB1 (BioGRID) [PMID 35944360].